GO term: peptidase activator activity involved in apoptotic process
Species: Caenorhabditis elegans
Database: Gene Ontology annotations
Description: Binds to and increases the activity of a peptidase that is involved in the apoptotic process.
Identifier: GO:0016505
Parent terms: is a peptidase activator activity
Child terms with annotated genes: cysteine-type endopeptidase activator activity involved in apoptotic process (2)
Aspect: molecular function
Evidence codes: IDA direct assay

Genes annotated directly (1):
- ced-4 (Cell death protein 4): enables, IDA PMID:9285582

Further genes annotated to more specific terms (1):
ced-3
